# Charcot-Marie-Tooth disease axonal type 2U

Organism: Homo sapiens
Source: GenCC gene-disease validity submissions

Genes (1):
- MARS1 (methionyl-tRNA synthetase 1): strong (autosomal dominant, Labcorp Genetics (formerly Invitae)) PMID:23729695 PMID:24354524; limited (autosomal dominant, PanelApp Australia) PMID:23729695 PMID:24354524

Identifier: MONDO:0014566
